# regulation of CD8-positive, alpha-beta T cell proliferation

Organism: Gallus gallus
Source: Gene Ontology annotations
Aspect: biological process
Evidence codes: IEA electronic annotation

Any process that modulates the frequency, rate or extent of CD8-positive, alpha-beta T cell proliferation.

Genes annotated directly (2):
- IRF1 (interferon regulatory factor 1): involved in, IEA
- MAPK8IP1 (mitogen-activated protein kinase 8 interacting protein 1): involved in, IEA

Further genes annotated to more specific terms (1):
- PTPN22 (protein tyrosine phosphatase non-receptor type 22)

Identifier: GO:2000564
Parent terms: is a regulation of alpha-beta T cell proliferation; is a regulation of CD8-positive, alpha-beta T cell activation
Regulates: regulates CD8-positive, alpha-beta T cell proliferation
Child terms with annotated genes: positive regulation of CD8-positive, alpha-beta T cell proliferation (1)
